GOBP_MAINTENANCE_OF_PROTEIN_LOCALIZATION_IN_ENDOPLASMIC_RETICULUM
Homo sapiens, MSigDB 2026.2.Hs, GO biological process

maintenance of protein localization in endoplasmic reticulum

Exact source: GO:0035437

Members (12):
- ERLEC1 (endoplasmic reticulum lectin 1)
- FREY1 (Frey regulator of sperm-oocyte fusion 1)
- GPAA1 (glycosylphosphatidylinositol anchor attachment 1)
- HSPA5 (heat shock protein family A (Hsp70) member 5)
- INSIG1 (insulin induced gene 1)
- INSIG2 (insulin induced gene 2)
- KDELR1 (KDEL endoplasmic reticulum protein retention receptor 1)
- KDELR2 (KDEL endoplasmic reticulum protein retention receptor 2)
- KDELR3 (KDEL endoplasmic reticulum protein retention receptor 3)
- OS9 (OS9 endoplasmic reticulum lectin)
- PDIA2 (protein disulfide isomerase family A member 2)
- RER1 (retention in endoplasmic reticulum sorting receptor 1)
